Set: LIFR
Species: Homo sapiens
Database: Harmonizome dataset Pathway Commons Protein-Protein Interactions
Description: leukemia inhibitory factor receptor alpha. This gene encodes a protein that belongs to the type I cytokine receptor family. This protein combines with a high-affinity converter subunit, gp130, to form a receptor complex that mediates the action of the leukemia inhibitory factor, a polyfunctional cytokine that is involved in cellular differentiation, proliferation and survival in the adult and the embryo. Mutations in this gene cause Schwartz-Jampel syndrome type 2, a disease belonging to the group of the bent-bone dysplasias. A translocation that involves the promoter of this gene, t(5;8)(p13;q12) with the pleiomorphic adenoma gene 1, is associated with salivary gland pleiomorphic adenoma, a common type of benign epithelial tumor of the salivary gland. Multiple splice variants encoding the same protein have been found for this gene. [provided by RefSeq, Jul 2008] (NCBI Entrez Gene Database, 3977)
Link: http://www.ncbi.nlm.nih.gov/gene/3977
Set type: interacting protein
Association: protein-protein associations from low-throughput or high-throughput protein-protein interaction data
Measurement: association by data aggregation

Genes (15):
IL6ST POU2F1 PTPN11 PLCG1 CNTF CNTFR MAPK1 CTF1 UBC IL31RA FBXO6 LIF MAPK3 OSM PTPN6
